Organism: Homo sapiens
Source: GenCC gene-disease validity submissions

Genes (1):
- SMARCD1 (SWI/SNF related BAF chromatin remodeling complex subunit D1): moderate (autosomal dominant, Ambry Genetics); strong (autosomal dominant, Labcorp Genetics (formerly Invitae)) PMID:30879640; moderate (autosomal dominant, G2P) PMID:30879640 PMID:38114583

Disease: Coffin-Siris syndrome 11
Identifier: MONDO:0032912
